Organism: Mus musculus (genes given as human orthologs)
Source: Harmonizome dataset JASPAR Predicted Mouse Transcription Factor Targets 2025
Set type: transcription factor
Association: target gene-transcription factor associations predicted using known transcription factor binding site motifs
Measurement: association by computational motif search

Genes (1744):
SPIN2B, VN1R5, SYCP3, PRAMEF7, OR8K3, OR5P2, OR4C15, ZNF34, OR8G5, PRL, CLDN34, DEFA6, OR4A16, OR5B3, RBMY1D, OR8H3, SPOP, OR5H15, TAS2R14, ALYREF, EIF1AY, IFNA7, OR14C36, MRGPRX1, MSANTD5,
TAS2R10, CWC22, OR7G2, OR2AG2, OR7D4, SSX4B, OR7E24, KRTAP4-3, OR5AC2, SLC22A9, SULT2A1, OR10AG1, KLRC1, CYP3A5, PRSS2, KRTAP10-11, OR5D3, OR14A2, TRIM5, OR5T2, OR4B1, SPATA31F1, OR5K4, OR5M11, OR4C11,
OR8D2, OR4K15, PCDHB5, SLCO1A2, OR2AP1, PMEL, OR5T3, TAAR8, OR56A3, OR2T5, LPA, FBXW12, OR5W2, CES1, OR4X2, OR4L1, NLRP4, CHIA, CCL21, HSD3B1, OR5AL1, OR5I1, OR4C45, SERPINB3, CRISP3,
OR7G1, OR5D18, OR51F1, TAS2R13, OR7A17, POTEA, CSTA, VN1R4, OR4F17, AADACL4, OR5M9, OR4C16, OR5K2, MNDA, APOBEC2, SERPINB9, OR5K3, CLEC2D, OR52N2, CD200R1, OR5M1, HAVCR1, OR8D1, OR11H7, OR10Q1,
ZNF429, OR10G9, GSDMC, MS4A6A, PCDHA4, OR2AK2, OR2H1, OR5AN1, OR4C46, OR5L1, SERPINB2, OR8I2, C5, OR6C3, OR13G1, OR6C1, OR2T7, PCDHA9, OR8U3, OR6C70, H2BC4, TFEC, KRTAP13-3, TCL1B, GZMB,
ZNF724, OR8A1, OR2AJ1, PCDHB3, CYP2A7, RHOG, IDI1, RGS18, CLINT1, OR11G2, OR9K2, OR8K5, AADACL2, OR6C75, FPR2, OR8B12, OR10H2, ASDURF, CHGA, CERKL, NEUROD1, ADH7, H4C15, GSTM1, OR8U1,
ZNF212, OR10W1, TM9SF4, DHRS7C, UGT1A7, TPP2, CATSPERE, PCDHB4, TMEM260, OR10X1, CLCA4, CDH19, OR6C76, IDI2, OR52R1, GNG5B, DEFB116, DMTF1, OR5P3, OR13C3, OR2F2, PPT1, METTL2B, OR5D14, ADAM20,
FAM9B, OR10H3, CYLC1, ANXA10, IRAK1BP1, OR4C12, OR56A4, MPZ, OR5B12, MAGEB5, CD300LF, MAGEB6, OR3A1, DSG1, PFKFB1, PRKAB1, RCBTB2, REG1B, RMDN2, ANKRD37, LDLR, LPIN2, CMC4, CDKAL1, NLRP9,
TMEM225, ADD3, AKR1B10, MBD3L5, CCDC172, OR4S2, IL18RAP, OR10Z1, CES2, PHF11, MTERF2, CLEC4C, CAPZA1, OR4D10, MSRB2, OR10A3, MTMR2, GTPBP1, GPR75-ASB3, GPR75, MPG, PRR23B, TRAT1, SPINK6, SCN2A,
LY6S, PZP, IL21, MAD1L1, NUDT1, KRT28, OR2L13, ATP6V1H, OR11H4, SCG2, PALLD, NBDY, MMP1, MAGEA10, SLC16A4, OR2V2, RDH16, RNASE3, XIRP2, SERPINI2, SERPINA3, SPAM1, ADCYAP1, HOOK2, NIPSNAP3A,
OR4A15, OR7G3, GLIPR1L1, OR1S2, DSPP, TRIM43B, YIPF4, H2AB2, OR6C6, ITM2C, EPGN, KTN1, ZNF780A, GTF2H2C, SLC10A2, BCLAF3, MYRFL, HNRNPC, OR10G6, PCDHGA11, MMP27, DRGX, COX17, DDX18, OR6B3,
SIRPB1, OR51G1, ANKRD22, OR52N5, PHYHIPL, COX16, ZRANB1, CSN1S1, NTN1, CHRNA6, COPS3, NOX4, CDC25A, ANGPTL3, CCNB3, PLA2G4C, MC2R, LIPT2, PGAP1, INTU, TRIM31, GAL3ST3, DCN, PCDHGA5, FRMPD4,
KRTAP4-5, SDF2, RPL36AL, FSHB, ATP6V0D2, AVEN, CLEC12A, LRGUK, DTHD1, LYG1, PIK3C2G, DPY30, VLDLR, HSPA9, SCPPPQ1, OLR1, ATP5F1B, MICA, OR51F2, OR10D3, GRAMD1C, NHLH2, ACACA, TADA2A, ATOH7,
GPR22, VPREB1, AP4S1, IL11RA, PCDHGA10, H3Y2, CSRNP3, PRMT2, TBPL2, PATE3, OR12D3, SLC26A7, PIGK, MLH3, METTL9, RPL28, OR10S1, VWA8, NUP160, RNFT2, OR4P4, OR1N1, STYX, MYH8, SPRING1,
IFT81, SERINC3, DEFB107A, RAB39B, KLHL24, TES, MGAM2, PNPT1, ZNF775, ARHGEF33, OR10C1, SPATA46, DEFB105B, ZNF711, OR51A7, POC5, DSG3, AQP4, RNASEL, KRTAP4-12, SMARCAD1, COG7, HOXB4, TAS2R7, RLIG1,
ZC3H12B, AURKB, SPATA17, STX8, SPRYD7, SLFN12L, MSTN, FAM171B, SLC39A3, TBX19, PCDHA8, CABIN1, OLFM4, EPC1, PDSS1, SAMSN1, MRPS6, NUP43, RERGL, TIMM9, SLC22A14, PRPF40B, FOXN3, CNGB3, PFKM,
ZNF474, RPAP1, CNTN3, OR8J3, SPINK9, HOOK3, LRRC39, BMP5, CORT, IQCJ, MS4A5, ASH2L, TAF9B, CLDN10, PCDHGA9, MATCAP2, H2BC13, UBXN11, OR5AS1, CXXC4, ZCCHC13, CPAMD8, BCL2A1, EFCAB5, OR6C2,
TMEM35B, NAT8, OR4E1, ZNF845, GBP6, MSR1, NXT2, OR4N5, SMIM18, TRIM6-TRIM34, STK31, OR10AD1, SEC62, OR56B2, ZFHX4, KRT222, HIPK4, SLC6A2, TBC1D1, L3MBTL4, SEPTIN11, TTC23, SYNPO2, CHRNA5, OR9A2,
FEZF2, TAF7, EML6, PSMC1, TAS2R4, CNGA1, ZNF652, MTFR2, GP2, NMS, SERPINB6, MAB21L1, MFSD12, MPLKIP, SASS6, ACSM2B, PRTG, SIGLECL1, FABP9, GPX1, SH2D1B, IBSP, F13B, OSGEPL1, ARL13B,
SIAH3, IMMP2L, OR13J1, ALAS2, SLC24A4, TMEM213, TNMD, DHX32, OR13C8, RBM4, CSMD3, CACNA1D, MBNL1, LIPM, MRPL35, ST20-MTHFS, SFT2D1, LOC112694756, TENT5D, CDH10, CNPY4, TAF6, NDUFAF1, METTL18, TAF1B,
TMEM232, OR2A12, TFEB, EIF4E, HAO1, PLPP3, PLPPR2, FIRRM, RMP64, SLC60A2, LPAR6, ATP11B, LRRC10, OR1B1, PXT1, OR51Q1, TSHB, JAGN1, CWF19L2, SUCLG1, H2AL3, TEX13D, OR52N4, RNF121, MTPAP,
M6PR, MMP12, OR4C6, C1QL2, XNDC1N, HCFC1R1, ZKSCAN1, SLITRK1, CUL2, PPM1K, PKD2L2, SMIM40, UPK1B, ROS1, LMOD2, ENTPD4, SPINK8, TMEM62, SECISBP2L, AASDH, IL13RA2, DEFB110, GABRG1, CD36, TCEAL6,
KIAA0408, HBS1L, USP21, BRCC3, MBD1, PMP22, OR5M3, DARS2, DYNC1I2, SKA1, MPHOSPH8, ALDH3A1, BCL2L15, AFF4, FDFT1, PPP1R14B, APBB1IP, DEFB4B, HDAC4, NMT1, KCNJ13, NCAM1, DCAKD, AGBL4, ADAM21,
MED6, KRTAP13-2, OR6C65, HORMAD2, CPNE2, LURAP1L, BOP1, VPS41, MRPL9, POLR2M, PRR11, SH3D19, CSTF2T, ST7L, MMUT, OR9H1, PTCH2, EXD2, CSPG5, UGT2A2, C1QTNF7, KRTAP15-1, MRPS33, PHOX2B, RPAP2,
ASTL, KIAA1210, PKIG, NEDD9, SLC14A2, RBMXL1, CCL23, CLPX, DEFB113, TESK2, SYTL5, PIKFYVE, LRRC63, CYLD, MTDH, IDH1, MRPL41, OR5B21, SSBP3, OR10K1, FMR1NB, NPVF, FMO4, OR6N2, CLEC1B,
MS4A7, ERCC5, DNA2, SERPINB12, GPR18, PHOSPHO2, ERMN, OR1J1, GXYLT1, C4BPA, POT1, POLR1A, AARS2, ARRDC3, GNAT3, TINAGL1, SKIDA1, RLBP1, RBBP9, KCNAB1, ADAR, RNF113A, CFAP210, IL6ST-DT, AZIN2,
EIF3M, POLE2, RPL22L1, ITGBL1, KAT2B, GPATCH2, OR4F29, CRISPLD1, PARP16, SGPP2, YPEL5, TEX47, ELL2, CCR3, STX19, YPEL1, OR4D5, TSPYL4, MS4A1, ZSCAN12, DUSP22, FUZ, SLTM, KIF4B, PMEPA1,
GLTPD2, CHAF1A, EVI5, CMTR2, KLKB1, HAUS5, FIGN, PI4K2B, RSRP1, MRPS31, KLB, OPRM1, OR2K2, REG1A, IFNB1, PCM1, PCDHGB1, MMP3, TENM4, TMEM63C, SNX4, EPPIN, TREM1, OPN5, NKAP,
KHDC1L, MCUR1, SEPTIN14, INSYN2B, MAPK1IP1L, SUCNR1, GABRR3, SYF2, ADORA3, DMD, OR9Q2, TMIGD3, OR5AP2, GLMN, PPP4R1, TECTB, PPP2R3C, INS, FBLN7, CABLES1, DGAT2L6, YTHDC2, PIGB, ECT2L, OR2Y1,
RGS21, GPM6A, OR52E5, MYH1, AHCYL2, BCL11B, KNL1, HOXA3, LRRC9, IL10, SCFD1, OR13A1, ADAM28, PRDX5, SLCO6A1, ATOH1, CDK14, LARP7, PNKD, IL5RA, RAB18, KNG1, ZCWPW2, ZRANB3, ISCA1,
TMCO2, TLR8, SERPINA7, FAIM, SPCS2, KIDINS220, SERPINB7, RIMKLA, CTLA4, TAF5, TRIM26, FGF10, RIOK3, DDX23, LRRIQ1, SFMBT2, CXCL3, TTL, HYAL4, CD300LG, RPL29, OR2T35, FBXO34, SEC31A, NTNG2,
TRIM40, ASPA, HEATR1, COX7B2, PCDHGA3, PHLPP2, ADIPOQ, PDHX, LIN7C, TBCA, AMTN, ALDH4A1, MEI4, AKAP17A, WSCD1, OR51B6, CP, BEX4, SLC38A1, ANKLE2, SLC19A1, TOMM22, DERL1, PKN1, BCHE,
OR2W3, TPST1, PCDHB9, IRF5, MRPL4, IRAG2, INTS6L, TAFA2, STRIT1, OR1J4, DCTN2, KLRB1, DAND5, VWC2L, XCL1, TEK, FYTTD1, MFSD8, ABHD18, OR8B8, SUPT4H1, LLGL1, XRN1, MAPK14, SLC35F6,
LY96, TCP10L, RAD51B, MED30, PSTPIP2, ACADL, QRFPR, VANGL2, ATP6AP2, OR4F6, ZNF25, COPA, POP5, MIOX, TRAPPC3L, SLC7A13, KMT5C, CALM1, SLC17A6, QPCT, EPHA3, LRRC18, PTH2R, FBXO46, AADAC,
COL11A2, TRIM22, IL36RN, FSTL5, SLC28A1, OR10G3, GREM2, ANXA3, ASCL4, COPB1, SGCG, ANKRD40, GAPDH, OR52W1, FSD2, NEU3, TCHHL1, ARHGAP36, ZNF207, MED27, ARAP2, RBBP5, PTPRQ, OR2D3, TAMM41,
ASB4, OR9G4, DIPK1C, ALKAL1, DLGAP1, RASL11A, SULT1E1, ABCB7, DRD3, PKHD1L1, KLHL8, ACBD7, NAV2, ARMCX1, CENPW, MOGAT1, OTUD6B, RPLP1, PCDHB7, SPINK5, OR4F15, CCKAR, ISOC2, FCER2, ING1,
OR6K2, SEMA3A, SPATA7, DNAH5, TMEM74, CLPTM1, CABS1, PPP1R1C, RCOR1, SELENOT, TRAPPC6B, GSTZ1, CD28, OR5B2, RHBDD1, TCERG1, AGAP2, SMIM17, ZNF276, LRRC19, MRPL15, MRPL16, ZNF146, PSKH1, OR9I1,
SALL4, DCLK2, PIH1D1, LCE5A, PRRX1, ADGRF4, ZNF536, KCNH8, LRRC3B, LRIG3, TTC34, RIOK2, DGKB, CENPL, STAP1, GMPR2, ZFAND6, CHD9, LUM, FBXW2, LCOR, OGN, SLC30A9, NME7, CASP1,
ELMO2, DCBLD2, ZSCAN5B, AGTRAP, SUCLA2, PTPRR, LIPI, ACOT1, LIX1, MSX2, TLR1, OR6K3, CNOT7, PSME1, SETX, BEST3, ALDH9A1, KDM4C, OR6F1, HEY1, ADPRHL1, BORCS7, MINDY4B, STRC, MEPE,
OPALIN, SKA2, OR4A47, ZNF213, GLIPR1, KRTAP3-3, FLRT2, CEP128, RBM22, RNASEH2B, PRR32, MAP6, HDGF, NEDD8, OGT, CLRN1, SERPINB10, NSUN3, ATP6V0A1, CLK4, SFI1, TRIM29, FGF19, TTF2, SERPINC1,
DCAF17, IL17D, STAG2, METTL21C, TECTA, ITIH2, FAM110A, CNOT6L, LGI3, NEB, TTLL1, G2E3, SNRNP27, RPL23A, HINFP, CTNNB1, FABP2, SMIM10L2B, RNF43, TKTL1, OR10A2, CRISP2, KRT20, TM4SF4, GFRA3,
COLEC10, SPOCK3, ZNF850, SRL, FPR1, ATP13A4, E2F2, PCDHA5, ZNF280D, MEDAG, DTX2, DGUOK, SLCO4A1, CYB5B, KTI12, METTL8, SOAT1, MRPS35, KGD4, MALRD1, OR51E2, NFIB, TUT7, HIKESHI, BICDL2,
PNMA8A, ACOD1, CEP20, DNAI3, SYSRN, OR51C1, ART4, SYT4, COX7A2L, SMIM11, MAML2, CALB1, COL17A1, SULF1, TFAP2B, NEK4, ONECUT3, KPNA6, PRSS56, RNF141, TMEM167A, CHD4, NALCN, OR2W1, OR4K1,
CRISP1, RWDD3, TP53RK, LNX1, SEC23IP, CETN2, FLG, LSM14A, WDR36, PRRG4, NSDHL, MAPKAP1, CCDC91, SERPINA1, ARMC3, OR2T8, TMEM106B, PANK4, ABCB5, PCDHGA7, RPS28, IL36R, KCNS1, BRD3, TTYH2,
MANBAL, AK9, CEP70, BCAS2, ASCL3, IQCB1, MACC1, DPPA4, SENP2, FGFR1, NDUFA7, BRS3, ZNF233, APEX2, FETUB, LMO3, FGL1, SUPT6H, ENAM, GJA5, SLC4A10, PIK3CG, OR2A14, RB1CC1, APOLD1,
FOXC2, SLC48A1, SMPX, GBP2, GRAMD2B, LOC107987479, DDX59-AS1, EOMES, KLHDC1, CTXN2, HLA-DOB, AARD, PCDHA10, PCDH12, PCDHGA8, OXA1L, PCP2, RETNLB, OR9Q1, BPIFA1, SCP2D1, TAS2R46, GATC, UCHL3, CCDC89,
NWD2, ETV3, ATG4C, LBX1, C1S, TRIM44, MYEF2, TAL2, MED18, OR1A2, CD40LG, KITLG, LRRTM3, MAGEB16, RNF14, SRI, DZANK1, ZDHHC18, AKR1E2, BARHL1, PSMC3IP, OBP2B, THOC1, ACE2, CXCL10,
ABTB3, CATSPERH, PSMB7, P2RY14, TMEFF2, CDH12, OGFRL1, LPAR4, FHIT, DNAH7, UPF3B, SURF6, DNAJA1, SULT6B1, PHEX, CCDC141, ELAVL4, OR2A1, RNASEH1, GLIPR1L2, L3MBTL1, OR9G9, AOPEP, LHFPL7, OR8G3,
ITGAL, NLRP14, EVI2A, EVI2B, PCNP, DDI1, MPC1, ZNF655, SNRPD2, MND1, DCK, DCX, OR8B3, CHIC1, CTSO, IGSF6, TEFM, ITGA10, TRAPPC5, PSMG4, PATE4, POLN, PLET1, TMEM207, DNAJC10,
CXCR5, PTAR1, KRTAP5-11, RINL, HS3ST5, SVIP, LIG4, SNRPB2, CDON, EIF4ENIF1, TRIM24, DNAJC25, SCN3A, ZNF217, SLC51B, TMEM45A, UQCRB, SLC19A3, TMEM8B, HOXD11, OR6B1, MMRN1, SEC16B, POLR1E, DHRS9,
MELK, ABCA7, LRRC66, BRI3BP, GUCY2C, HDHD2, HAUS2, HAUS3, OR5F1, LZTFL1, EPHX4, DSG4, CALN1, DMAP1, ADGRG4, PRODH2, IFT74, SDR9C7, OR1I1, MED24, HABP4, PMPCB, PPP1R15B, NDUFS8, LIPF,
PCDHA1, KIT, ARF4, EEF2K, CXCL17, MTMR6, TOP3B, GJD4, CCR5, ZFP2, ABHD13, TRIP13, UGT2A1, SPRY1, PHF10, CEP43, PATJ, VXN, H2BC26, DRC9, PSMB2, ZNF839, RAB33B, ELP2, COX5B,
JARID2, PLAC8, MKNK2, KIF3B, POLR3C, MAT2B, FAM50B, RNF111, LRPAP1, RHEBL1, PLSCR1, PDCL3, LMTK2, ANGEL2, TXNL4A, TFDP2, TK2, CCNC, IFNK, RBM8A, JMJD1C, MEIOB, SETD1B, GTPBP10, WDR20,
CEP44, HACD2, DENND4C, NEMF, RNF7, GMNC, F9, ZSCAN26, SEPSECS, FBXO8, FKTN, PCDHB6, NANOS1, FUCA1, LIPH, GPR52, ZMAT2, OR2A2, RHOXF1, AUNIP, PCDHB15, ACMSD, GGACT, TLR3, S100G,
DAD1, GC, GPX6, EEF1AKMT4-ECE2, VEGFD, TRIML2, VPS13B, RAB6A, SEL1L2, HOXA5, TMEM33, OR14J1, NR5A2, KBTBD7, ARL9, ARL13A, FGB, SNCAIP, EBPL, CCDC107, P2RY12, XRRA1, DDI2, EME1, CLRN3,
IL22, PRKCSH, RBFOX1, RAD21L1, MIA3, ALG9, GMDS, TMX2, CYP2J2, PIK3R4, REEP2, CCNI, KCTD5, KCNK10, OR51I1, TRMT10C, NLRP5, POLR1B, BTBD16, FOCAD, SH3GL2, DSCAM, CHD7, TRPC5OS, QRSL1,
LMBRD2, NT5M, CPSF7, TTLL9, RTN4IP1, NAA15, NDUFA5, ASPN, MED19, APTX, HEXIM2, TCP1, BLZF1, DPEP2, BTLA, NDST4, UGT1A3, ADCK1, PI15, PGBD1, MED28, ABCC2, PSMA6, MBL2, OR2A25,
RRAGB, SLC25A15, CCNT1, OR2L8, SASH1, GINS3, SOCS6, IL7R, CLVS1, TRMT13, METAP1, DTD1, SPCS3, CNNM1, GBP5, POGLUT2, CCN6, FHIP2A, H2AP, CBY2, H3-4, DORIP1, SPMIP1, SPMIP11, FOXN2,
PCDH20, BACC1, EFCAB10, CD247, SOS1, PNO1, HNMT, PLD3, OR5D16, MCTS1, KLHL5, CCL27, ALPK3, ENDOG, ZNHIT6, CEACAM18, PARP4, GLMP, GEMIN2, CASK, ANXA7, TAS2R42, DDX56, MICU3, ORMDL2,
FGF7, TNFSF4, RNF32, PLXNA2, RNF133, TMEM70, GIMAP4, CLCC1, RPP38, NOL3, OR4K5, OR4K2, CCL2, MFF, TSG101, LMAN1, AGTR1, ENPP5, FOXQ1, SLC22A16, IZUMO1, IL1RAPL1, CHORDC1, PTPRD, FAM124A,
BBS4, SCN10A, MRPL1, CLDN20, RGS20, CFAP52, ASB5, PROC, FMO1, OR51E1, ARID1B, SPART, WASHC3, CPAP, TYW2, BHMT, POC1A, MLXIPL, PLCL1, SERPINA2, PIANP, FBXO38, MORC3, TMEM59, IPO7,
PLS1, DHRS7, CLEC16A, CPB1, TPM3, UFC1, ZNF597, FGFRL1, ING5, SGK1, RABEPK, FOXK2, LSM10, CNOT10, OR52E2, GPCPD1, OR2T1, YIPF6, MINDY1, H1-6, EPB41L5, GDPD4, AIDA, NUF2, TMX1,
IFNE, GALNT5, CCDC90B, IL23R, PMCH, MPP4, SP8, SEC23A, DMGDH, MRPL45, UQCRC2, TBC1D31, ITGA4, MOBP, MARS2, HERC4, FAM111A, IL1A, MKRN2, OMD, ACSM4, NUTM2F, GPR141, ZC3H8, INPP5K,
USH2A, CDC14A, SNX15, FXYD4, NPR2, VEGFA, RSPH3, TBC1D22B, DCP1B, KATNA1, F8A1, GYPC, OGG1, NUP210L, PLXDC2, CPXCR1, NEK1, COLEC12, EIF2AK1, KLHL32, MTCL3, SMPDL3A, NPHP1, TLR7, PCCA,
ENKUR, ACYP2, TGDS, PUM3, ATP5PO, SHLD2, TMEM217B, FAM237A, LRTM3, HAGH, GPRC6A, RBPJL, KLHL14, IGIP, RGS1, HMBS, FANCL, PLA2G12A, AICDA, SAMD3, LRRK2, ANP32B, BAHCC1, NIF3L1, BCL2L2,
LAPTM4A, NUTM1, POM121L12, GJE1, PCTP, NUFIP2, TRMT2B, OR6C74, ZKSCAN8, TBC1D23, FUNDC2, SLC5A3, UBD, NAT10, AGBL3, MYNN, KLHL23, POLK, MAP4K5, HOXB7, BLOC1S5, TDO2, SPPL2A, ATG16L1, LARP4,
URB1, STC1, GCC2, TGFBR1, MYCT1, C1GALT1C1, LRRC2, PHKG2, FABP4, GRIA2, TFPI2, PSMC2, MED7, TOMM20L, FABP1, EXO1, ZNF329, DNAJC2, PCDHA3, EIF4A2, TRIM69, TRIM67, PRPS1L1, UBXN4, MTFMT,
EID3, TIMM10, KIAA0586, LAMA2, F8, GAPT, TTR, PELI1, CYP4F2, COMMD5, ZNF77, PRUNE1, FAM90A19, MZB1, GOLGA8G, HLA-DMB, CRCP, C8B, ZCCHC12, CT45A10, SNAPC5, AP4B1, PREPL, DEFB118, FAM53C,
CLCA1, ASL, NDUFAF6, OR10G2, TPO, BOLA1, DCLRE1B, KDM5D, MRPL24, MYSM1, ACTR8, ZWILCH, SLCO1B1, COX11, PER1, RBM3, GPR21, SWI5, FDPS, CACNA1E, DCUN1D1, PCDHB1, DDB1, KRTAP27-1, LCLAT1,
USP25, RNF212, LYRM2, SPAG16, CLTA, AGA, SACS, STXBP4, TLR6, USP48, H2AC21, CSTPP1, SMIM13, TPGS1, MGST3, KRT27, DEPDC1B, VPS72, TMEM35A

Set: Shox2
short stature homeobox 2. This gene is a member of the homeobox family of genes that encode proteins containing a 60-amino acid residue motif that represents a DNA binding domain. Homeobox genes have been characterized extensively as transcriptional regulators involved in pattern formation in both invertebrate and vertebrate species. Several human genetic disorders are caused by aberrations in human homeobox genes. This locus represents a pseudoautosomal homeobox gene that is thought to be responsible for idiopathic short stature, and it is implicated in the short stature phenotype of Turner syndrome patients. This gene is considered to be a candidate gene for Cornelia de Lange syndrome. Alternative splicing results in multiple transcript variants. [provided by RefSeq, Jul 2009] (NCBI Entrez Gene Database, 6474)
Link: https://ncbi.nlm.nih.gov/gene/20429
